Organism: Canis lupus familiaris
Source: Gene Ontology annotations
Aspect: cellular component
Evidence codes: IEA electronic annotation

Genes annotated directly (1):
- SLC3A2 (solute carrier family 3 member 2): located in, IEA

GO term: apical pole of neuron
Portion of a neuron cell soma closest to the point where the apical dendrite emerges.
Identifier: GO:0044225
Parent terms: is a cell pole; part of neuronal cell body
